Organism: Homo sapiens
Source: Probes & Drugs

Targets (11):
- MAPT (microtubule associated protein tau): biochemical pActivity 5.4
- RIPK1 (receptor interacting serine/threonine kinase 1): inhibitor; biochemical pActivity 6.31; cellular pActivity 6.74
- FFP: biochemical pActivity 7.0
- CYP3A4 (cytochrome P450 family 3 subfamily A member 4): biochemical pActivity 5.2
- GLA (galactosidase alpha): biochemical pActivity 6.95
- RORC (RAR related orphan receptor C): biochemical pActivity 4.95
- TP53 (tumor protein p53): biochemical pActivity 4.7
- THRB (thyroid hormone receptor beta): biochemical pActivity 7.1
- IDO1 (indoleamine 2,3-dioxygenase 1): inhibitor; biochemical pActivity 4.94; cellular pActivity 4.89
- SMN1 (survival of motor neuron 1, telomeric): biochemical pActivity 4.9
- HSD17B10 (hydroxysteroid 17-beta dehydrogenase 10): biochemical pActivity 4.6

Compound: necrostatin-1
